Gene set: KEGG_MEDICUS_REFERENCE_ICAM3_INTERACTIONS
Species: Homo sapiens
Database: MSigDB 2026.2.Hs, KEGG MEDICUS pathways
Description: Pathway Definition from KEGG: (LFA1,CD209) == ICAM3 -> (ERM+ACTN+(ACTB,ACTG1)). ICAM3 interactions. Pathway ID: N01966. Pathway type: Reference. Pathway class: nt06546 IgSF CAM signaling.
Exact source: N01966

Members (11):
ACTB, ACTG1, ACTN1, ACTN4, CD209, EZR, ICAM3, ITGAL, ITGB2, MSN, RDX
